Gene set: M2 neuron(WBbt:0003634)
Species: Caenorhabditis elegans
Database: WormEnrichr library Anatomic Associations WormBase 2018
Set type: genes associated with an anatomical structure

Genes (25):
unc-17, ric-19, nlp-3, unc-7, gpla-1, tbx-2, dkf-1, ceh-34, pnc-1, ser-7, paqr-2, C10C6.7, unc-47, lury-1, trxr-1, flp-18, nlp-13, inx-12, unc-46, ten-1, ncam-1, inx-13, flp-21, zig-4, cysl-1
